intestinal epithelial cell development (GO:0060576)
Homo sapiens, miEAA, GO Annotations indirect mature

microRNAs (129):
- hsa-let-7b-5p
- hsa-miR-10a-3p
- hsa-miR-1277-5p
- hsa-miR-1303
- hsa-miR-134-5p
- hsa-miR-135a-5p
- hsa-miR-138-2-3p
- hsa-miR-138-5p
- hsa-miR-141-3p
- hsa-miR-142-3p
- hsa-miR-1468-3p
- hsa-miR-15a-5p
- hsa-miR-16-5p
- hsa-miR-190a-3p
- hsa-miR-190a-5p
- hsa-miR-190b-5p
- hsa-miR-192-5p
- hsa-miR-195-5p
- hsa-miR-199a-3p
- hsa-miR-200a-3p
- hsa-miR-203a-3p
- hsa-miR-205-5p
- hsa-miR-20b-3p
- hsa-miR-215-5p
- hsa-miR-223-3p
- hsa-miR-223-5p
- hsa-miR-2355-3p
- hsa-miR-23b-3p
- hsa-miR-25-3p
- hsa-miR-26b-5p
- hsa-miR-27a-3p
- hsa-miR-302c-3p
- hsa-miR-31-5p
- hsa-miR-3118
- hsa-miR-3121-3p
- hsa-miR-3125
- hsa-miR-3137
- hsa-miR-3159
- hsa-miR-3164
- hsa-miR-3177-5p
- hsa-miR-32-5p
- hsa-miR-329-3p
- hsa-miR-335-5p
- hsa-miR-33a-5p
- hsa-miR-33b-5p
- hsa-miR-34a-5p
- hsa-miR-362-3p
- hsa-miR-363-3p
- hsa-miR-367-3p
- hsa-miR-375-3p
- hsa-miR-3908
- hsa-miR-3916
- hsa-miR-3924
- hsa-miR-3941
- hsa-miR-3942-5p
- hsa-miR-424-3p
- hsa-miR-4252
- hsa-miR-4272
- hsa-miR-4328
- hsa-miR-4473
- hsa-miR-449b-3p
- hsa-miR-4501
- hsa-miR-4639-5p
- hsa-miR-4650-3p
- hsa-miR-4661-5p
- hsa-miR-4703-5p
- hsa-miR-4720-3p
- hsa-miR-4729
- hsa-miR-4766-3p
- hsa-miR-4778-5p
- hsa-miR-4782-5p
- hsa-miR-4789-5p
- hsa-miR-4804-3p
- hsa-miR-488-5p
- hsa-miR-5011-5p
- hsa-miR-506-3p
- hsa-miR-509-3p
- hsa-miR-511-3p
- hsa-miR-512-3p
- hsa-miR-516b-5p
- hsa-miR-520f-3p
- hsa-miR-548a-5p
- hsa-miR-548ab
- hsa-miR-548ad-5p
- hsa-miR-548ae-5p
- hsa-miR-548ak
- hsa-miR-548am-5p
- hsa-miR-548ap-5p
- hsa-miR-548aq-5p
- hsa-miR-548ar-5p
- hsa-miR-548as-5p
- hsa-miR-548au-5p
- hsa-miR-548av-5p
- hsa-miR-548ay-5p
- hsa-miR-548b-5p
- hsa-miR-548bb-5p
- hsa-miR-548c-5p
- hsa-miR-548d-5p
- hsa-miR-548h-5p
- hsa-miR-548i
- hsa-miR-548j-5p
- hsa-miR-548k
- hsa-miR-548l
- hsa-miR-548o-5p
- hsa-miR-548p
- hsa-miR-548w
- hsa-miR-548y
- hsa-miR-5589-3p
- hsa-miR-559
- hsa-miR-5706
- hsa-miR-590-3p
- hsa-miR-603
- hsa-miR-6073
- hsa-miR-6074
- hsa-miR-615-3p
- hsa-miR-630
- hsa-miR-6507-3p
- hsa-miR-676-3p
- hsa-miR-6820-3p
- hsa-miR-6844
- hsa-miR-6859-5p
- hsa-miR-6867-5p
- hsa-miR-7852-3p
- hsa-miR-8054
- hsa-miR-8485
- hsa-miR-877-5p
- hsa-miR-892a
- hsa-miR-92a-3p
- hsa-miR-92b-3p
